Organism: Homo sapiens
Source: miEAA, miRPathDB GO Biological process mature

microRNAs (13):
hsa-miR-125a-5p, hsa-miR-143-3p, hsa-miR-146a-5p, hsa-miR-155-5p, hsa-miR-184, hsa-miR-196b-5p, hsa-miR-199a-5p, hsa-miR-21-5p, hsa-miR-29b-3p, hsa-miR-34a-5p, hsa-miR-378a-3p, hsa-miR-422a, hsa-miR-451a

microRNA set: negative regulation of transport
